Organism: Homo sapiens
Source: miEAA, miRPathDB GO Molecular function mature

microRNAs (1):
hsa-miR-607

microRNA set: very-long-chain 3-hydroxyacyl-CoA dehydratase activity
